Gene list: PMC6406872 F3
Species: Homo sapiens
Database: Enrichr library PFOCR Pathways 2023
Study: PMC6406872
Set type: genes read from a pathway figure of a published paper
Resource: https://pfocr.wikipathways.org/

Genes (59):
- ADAM9 (ADAM metallopeptidase domain 9)
- ANTXR2 (ANTXR cell adhesion molecule 2)
- ASGR1 (asialoglycoprotein receptor 1)
- CACYBP (calcyclin binding protein)
- CDC42 (cell division cycle 42)
- CDH1 (cadherin 1)
- CDH2 (cadherin 2)
- CGN (cingulin)
- CLDN1 (claudin 1)
- CTBP1 (C-terminal binding protein 1)
- CTNNB1 (catenin beta 1)
- CUL1 (cullin 1)
- CXADR (CXADR cell adhesion molecule)
- EGFR (epidermal growth factor receptor)
- EPB41 (erythrocyte membrane protein band 4.1)
- EPHB4 (EPH receptor B4)
- EZR (ezrin)
- F11R (F11 receptor)
- FAS (Fas cell surface death receptor)
- FBN1 (fibrillin 1)
- FCGRT (Fc gamma receptor and transporter)
- GPC1 (glypican 1)
- HGF (hepatocyte growth factor)
- HSPG2 (heparan sulfate proteoglycan 2)
- IGF2R (insulin like growth factor 2 receptor)
- IL17RA (interleukin 17 receptor A)
- INS (insulin)
- INS2
- LAMB1 (laminin subunit beta 1)
- LIN7C (lin-7 cell polarity scaffold C)
- LMO7 (LIM domain 7)
- LSR (lipolysis stimulated lipoprotein receptor)
- M6PR (mannose-6-phosphate receptor, cation dependent)
- MET (MET proto-oncogene, receptor tyrosine kinase)
- NLK (nemo like kinase)
- OCLN (occludin)
- PARD3 (par-3 family cell polarity regulator)
- PRKCI (protein kinase C iota)
- PSEN1 (presenilin 1)
- PTPN6 (protein tyrosine phosphatase non-receptor type 6)
- PTPRF (protein tyrosine phosphatase receptor type F)
- RBX1 (ring-box 1)
- RBX1-PS
- RDX (radixin)
- SCRIB (scribble planar cell polarity protein)
- SERPINE1 (serpin family E member 1)
- SKP1 (S-phase kinase associated protein 1)
- SORBS1 (sorbin and SH3 domain containing 1)
- SP1 (Sp1 transcription factor)
- SPTBN1 (spectrin beta, non-erythrocytic 1)
- TFRC (transferrin receptor)
- TIMP1 (TIMP metallopeptidase inhibitor 1)
- TJAP1 (tight junction associated protein 1)
- TLR2 (toll like receptor 2)
- TLR3 (toll like receptor 3)
- TPM3 (tropomyosin 3)
- TPM4 (tropomyosin 4)
- VASP (vasodilator stimulated phosphoprotein)
- VCL (vinculin)
